G91636VS
Homo sapiens, Enrichr library GlyGen Glycosylated Proteins 2022

Set type: proteins carrying a glycan
Resource: https://www.glygen.org/

Genes (67):
ACE2 AFP AOC3 ASPN BACE1 BGN CD36 CD59 CDH5 CELA3B CEMIP2 CGA CGB3 CLU COL12A1 COL14A1 COL6A2 COL6A3 COMP CRYBG1 CSN1S1 DCN EPO F8 FBN1
FGFRL1 FMOD FN1 GLG1 GPC1 HSPG2 ITGA5 ITGB1 ITIH4 JCHAIN LAMA4 LAMC1 LAMP1 LTA LTBP2 LTF LUM NCAM1 NID2 NPNT NTN1 NTN3 OGN OLFML3 PIGR
PIP PLXNB2 POSTN PPP6R3 PRELP PSAP PTGDS PTPRC SERPING1 SIGLEC5 SIGLEC8 TF TFRC THBS1 TIMP1 UGT8 VWF
